Curated Gene Ontology annotations of one organism
Evidence codes: ISS sequence or structural similarity

mitochondrial inner membrane (cellular component, GO:0005743)
- MT-CYB (Cytochrome b): located in, ISS

Organism: Ctenomys talarum
